Organism: Homo sapiens
Source: ChEA3 tissue library, retina
Content: genes co-expressed with the factor in samples of this tissue

Co-expressed genes (300):
FOSL1 CKLF-CMTM1 MT1E FHL2 WBP1LP2 FHOD1 NIBAN2 TNFRSF12A PLEKHN1 S100A16 C12orf75 RPS9P1 STEAP1 RASA3 GPR176 STK17A DRAP1 FOXC2 ADK UCN2 IFNWP19 CITED2 TOMM34 CFL1 ANXA2
WNT5B MSRB3 STC2 CPNE7 LRRC8E VAMP5 CAP1 SERPINB8 MLPH PTGER4 ULBP2 RP11-1070B7.2 SZRD1 ARPC1B CD59 AXL CBR3 FADD GS1-393G12.13 FLOT1 RPSAP9 PLIN3 VASP CD151 UAP1
GLRX3 PPM1F AP1S1 CTD-2033A16.2 IFNE RP11-321N4.5 AVEN EMP3 PHLDA2 AMIGO2 YY2 MYOF HMGA1 RIN1 INHBA TK1 STEAP1B CDKN2A RPL29P19 RECQL ERLIN1 TOR4A CCDC85B STAT6 RGS4
GSTO1 IKBKE TXNRD1 EVA1A BATF3 PLCB3 AC010878.3 RP11-598D12.4 CCDC190 TLR4 GLIPR1 CLIC1 REXO2 KCNIP3 ACTR3 LMNA RPSAP52 NRGN LGALS1 PPP1R14B RAB35 AL772307.1 EIF6 TAGLN2 ITGA3
ASB1 YBX1P2 CD58 ANXA7 S100A3 FOXA1 MT1JP ADAMTSL1 CEP55 NQO1 ADISSP CALHM2 FLNA FBXO17 XRCC6P2 EIF5A CFAP45 CSPG4P13 SAE1 CLCF1 IKBKG TXN SNAI1 ARHGAP18 SLC26A4
RPSAP5 TGFB1I1 ARPC4 ARHGEF1 TNIP2 TMEM71 IKBKGP1 CMKLR2 CTXN1 NMT2 LMO7 TWIST1 FOXM1 VEGFC CCDC102A DECR2 ALX1 ANKRD1 SH3RF1 EIF5AP2 ANO10 IGFBP6 ATP8B1 NMI KLF2
EFHD2 DOK1 PSMD4P1 CMTM7 TAP2 HYI RP11-196G11.1 LMNB2 MT2A PLS3 SLC2A4RG NHERF2 SHMT2 CTC-360G5.8 PLK2 BMAL2 ILK DTYMK CDKN3 BAG3 GNAI2 PDCD1LG2 DYSF EIF2S2P3 RAP1B
MSN MRPL51 HDAC7 FOXD1 EVI2A TPI1P1 ITGA5 CCN1 POLR2L DUX4L9 RP1-199J3.5 MYL6 RPL7AP31 DLC1 PDLIM7 HCG4P7 SH3BP4 GNA12 NANS EXOSC3P1 SMAGP CHST7 CAVIN1 FRMD6 VPS26A
VCL RAB43 PLK1 G6PD ANTXR2 ADM5 RRS1 ECD CCM2 KCNN4 THOC6 SDC1 CDC42EP3 RPS6KA4 STBD1 PCED1B RP11-5A19.5 ARPC5L ARTN POC1A GS1-44D20.1 MSMP ECI2 GREM1 TAX1BP3
PPP1R18 TRIM6-TRIM34 FBXL8 KRT8 RP11-550F7.1 HPS6 ABC13-47488600E17.1 HERC4 CAV1 ELK3 TWF2 AC037459.4 MBNL1 TOR1A NKX3-2 C11orf68 NIP7 IRAK1 RP11-312J18.5 STEAP3 AC098614.2 FAS BIRC5 TWIST2 SFRP1
HSF2BP MRPL52 GPR39 ALG1L6P CDC20 YKT6 DLG1 CTB-63M22.1 ETHE1 NT5E CDH13 RALB TMEM255B NPM1P9 PFN1 NR0B1 SYNJ2 TPM4 BUB3 KIF20A DYNLT4 DCBLD1 RHOC TLN1 CCBE1
GINS4 ADAT3 CHIC2 PNPLA2 CPOX PKMYT1 PYROXD2 CSRP1 AC243687.1 TMEM171 TREX2 SERPINH1P1 ARPC1A QSOX1 NMU TNS2 YARS2 PCDHGA11 CSPG4 APOBEC3B GLIS1 TPD52L2 DNMBP NUTF2 RARG

Transcription factor: NKX2-5 (NK2 homeobox 5)
